GO term: negative regulation of DNA-templated transcription
Species: Arabidopsis thaliana
Database: Gene Ontology annotations
Description: Any process that stops, prevents, or reduces the frequency, rate or extent of cellular DNA-templated transcription.
Identifier: GO:0045892
Synonyms: down regulation of transcription, DNA-dependent; down-regulation of transcription, DNA-dependent; downregulation of transcription, DNA-dependent; negative regulation of cellular transcription, DNA-dependent; negative regulation of transcription, DNA-dependent; negative regulation of transcription, DNA-templated
Parent terms: is a regulation of DNA-templated transcription; is a negative regulation of RNA biosynthetic process
Regulates: negatively regulates DNA-templated transcription
Child terms with annotated genes: negative regulation of transcription by RNA polymerase II (52); negative regulation of transcription by RNA polymerase III (3); negative regulation of DNA-templated transcription, elongation (13); carbon catabolite repression of transcription (1); negative regulation of antisense RNA transcription (1); negative regulation of termination of DNA-templated transcription (1); negative regulation of DNA-templated transcription initiation (5)
Aspect: biological process
Evidence codes: IBA biological aspect of ancestor; IDA direct assay; IEA electronic annotation; IEP expression pattern; IGI genetic interaction; IMP mutant phenotype; IPI physical interaction; ISS sequence or structural similarity; NAS non-traceable author statement; TAS traceable author statement

Genes annotated directly (153):
- ABS2: acts upstream of or within, IDA PMID:19324928 | involved in, IBA
- AGL15: involved in, IDA PMID:19269998
- AHBP-1B: acts upstream of or within, IGI with SNI1 PMID:17369431 | involved in, IMP PMID:17369431
- ARF1: acts upstream of or within, IEP PMID:16176952
- ARF2 (auxin response factor 2): acts upstream of or within, TAS PMID:15960614; IMP PMID:21779177
- AS1: acts upstream of or within, IDA PMID:18203921
- AT-HSFB2B: acts upstream of or within, IDA PMID:19324928
- AT1G29010: acts upstream of or within, ISS PMID:23444332
- AT2G20080: acts upstream of or within, ISS PMID:23444332 | involved in, IBA
- AT2G22370: acts upstream of or within, IMP PMID:23326539
- AT2G33550: involved in, IDA PMID:25770109
- AT2G34010: acts upstream of or within, ISS PMID:23444332
- AT2G34140: acts upstream of or within, IDA PMID:26028217
- AT3G02860: acts upstream of or within, IMP PMID:26583028
- AT3G04590 (AT hook motif DNA-binding family protein): involved in, IDA PMID:41779129
- AT3G48710: involved in, ISS
- AT4G26630: acts upstream of or within, IEP PMID:25387881
- AT4G28840: acts upstream of or within, IDA PMID:23444332 | involved in, IBA
- AT4G33980 (uncharacterized protein): involved in, IDA PMID:27837007; IBA
- AT4G35610: acts upstream of or within, IPI with XF1 PMID:33139535
- AT5G06270: acts upstream of or within, IDA PMID:28526412
- AT5G37380: involved in, IMP PMID:34083448
- AT5G47390: involved in, NAS PMID:19324928; IDA PMID:24806884; IDA (has input DFL1) PMID:25920996; IBA; 1 more
- AT5G63550: involved in, ISS
- ATAF2 (NAC (No Apical Meristem) domain transcriptional regulator superfamily protein): involved in, IDA PMID:26493403
- AtRZ-1b: acts upstream of or within, IGI with AtRZ-1c PMID:26721863
- AtRZ-1c: acts upstream of or within, IGI with AtRZ-1b PMID:26721863
- BARD1: involved in, IMP PMID:25631790
- BBX28: acts upstream of or within, IMP PMID:30099385
- BBX32: acts upstream of or within, IEP PMID:21632973
- BES1: acts upstream of or within, IDA PMID:24981610 | involved in, IBA
- BZR1: acts upstream of or within, IDA PMID:15681342 | involved in, IBA
- CCA1: acts upstream of or within, IMP PMID:11486091
- CDF1: acts upstream of or within, IDA PMID:16002617
- COR27: involved in, IDA PMID:27837007; IBA
- CPL1: acts upstream of or within, IMP PMID:12149434 | involved in, IEA
- CSTF64: acts upstream of or within, IMP PMID:19965720
- CSTF77: acts upstream of or within, IMP PMID:19965720
- DAG1: acts upstream of or within, IMP PMID:25850831 | involved in, IBA
- DDB1A: acts upstream of or within, IPI with DET1 PMID:12225661
- DPA4: acts upstream of or within, IMP PMID:22675210 | involved in, IBA
- EMF1: involved in, IDA PMID:18281509; IEA
- ERF3: acts upstream of or within, IDA PMID:10715325
- ERF4: acts upstream of or within, IDA PMID:10715325; IMP PMID:16183832
- ERF7: acts upstream of or within, IDA PMID:15994908
- ERF9: acts upstream of or within, TAS PMID:11487705
- ET2: involved in, IDA PMID:17991462
- GIK: acts upstream of or within, IEP PMID:19956801
- GTL1: involved in, IDA PMID:21169508
- HAT2: acts upstream of or within, IMP PMID:12492842
- HB-1: involved in, IMP PMID:22694359
- HB-2: acts upstream of or within, IDA PMID:10477292
- HD1 (histone deacetylase 1): acts upstream of or within, IDA PMID:15994908; IMP PMID:16429262
- HD2B: acts upstream of or within, IDA PMID:12694598
- HD2C: acts upstream of or within, IDA PMID:12694598
- HOS1: acts upstream of or within, IEP PMID:11297514 | involved in, IBA
- HSF4: acts upstream of or within, IDA PMID:19324928
- HSI2: acts upstream of or within, IDA PMID:15894743 | involved in, IBA
- HTA11: acts upstream of or within, IDA PMID:28258158
- IAA12: acts upstream of or within, IDA PMID:18258861
- IAA14: acts upstream of or within, IMP PMID:11862947
- IAA8: acts upstream of or within, IEP PMID:22912871 | involved in, IBA
- ICE1: acts upstream of or within, IMP PMID:30570804
- ILP1: acts upstream of or within, IDA PMID:17012601
- JMJ14: acts upstream of or within, IMP PMID:25578968 | involved in, IMP PMID:26617990
- KNAT7: acts upstream of or within, IDA PMID:21457372
- LDL1: involved in, IDA PMID:21690391; IBA
- LUG: involved in, IDA PMID:15277686; IEP PMID:17526732
- LUH: acts upstream of or within, IPI with SEU PMID:18390806 | involved in, IDA PMID:24564815
- MEA: acts upstream of or within, IMP PMID:16651654 | involved in, IBA
- MEE27: involved in, IMP PMID:25009544
- MIF1: acts upstream of or within, IDA PMID:21059647
- MNP: involved in, IDA PMID:23335616; IMP PMID:23335616
- MYB20: involved in, IMP PMID:23660402
- MYB36: involved in, IDA PMID:26371322
- MYB3R-3: involved in, IMP PMID:26069325
- MYB3R-5: involved in, IMP PMID:26069325
- MYB4: acts upstream of or within, IMP PMID:11080161; IMP PMID:24319076
- MYB41: acts upstream of or within, IMP PMID:19211694
- MYB62: involved in, IMP PMID:19529828
- MYB86: acts upstream of or within, TAS PMID:11286899
- NAC050: acts upstream of or within, IMP PMID:25578968 | involved in, IMP PMID:26617990
- NAC052: involved in, IMP PMID:26617990
- NAC083: acts upstream of or within, IDA PMID:20388856
- NF-YA4: acts upstream of or within, IDA PMID:19207209
- NF-YA5: acts upstream of or within, IDA PMID:19207209
- NF-YA7 (nuclear factor Y, subunit A7): acts upstream of or within, IDA PMID:19207209
- NF-YA9 (nuclear factor Y, subunit A9): acts upstream of or within, IDA PMID:19207209
- NFXL2: acts upstream of or within, IEP PMID:22516817
- NIMIN1: acts upstream of or within, IMP PMID:15749762 | involved in, IBA
- NINJA: acts upstream of or within, IDA PMID:20360743 | involved in, IBA
- NPX1: acts upstream of or within, IDA PMID:19759343
- NSN1: acts upstream of or within, IMP PMID:22357616
- NTL9: acts upstream of or within, IDA PMID:17947243 | involved in, IDA PMID:17947243
- NTMC2T4: acts upstream of or within, IMP PMID:21252258
- OFP1 (ovate family protein 1): acts upstream of or within, IDA PMID:17461792; IDA PMID:21886836 | involved in, IEA; IBA
- OFP10: acts upstream of or within, IDA PMID:21886836 | involved in, IEA; IBA
- OFP11: acts upstream of or within, IDA PMID:21886836 | involved in, IEA; IBA
- OFP12: acts upstream of or within, IDA PMID:21886836 | involved in, IEA; IBA
- OFP13: acts upstream of or within, IDA PMID:21886836 | involved in, IEA; IBA
- OFP14: acts upstream of or within, IDA PMID:21886836 | involved in, IEA; IBA
- OFP15: acts upstream of or within, IDA PMID:21886836 | involved in, IEA; IBA
- OFP16: acts upstream of or within, IDA PMID:21886836 | involved in, IEA; IBA
- OFP17: acts upstream of or within, IDA PMID:21886836 | involved in, IEA
- OFP18: acts upstream of or within, IDA PMID:21886836 | involved in, IEA; IBA
- OFP2: acts upstream of or within, IDA PMID:21886836 | involved in, IEA; IBA
- OFP3: acts upstream of or within, IDA PMID:21886836 | involved in, IEA; IBA
- OFP4 (ovate family protein 4): acts upstream of or within, IDA PMID:21457372; IDA PMID:21886836 | involved in, IEA; IBA
- OFP5: acts upstream of or within, IDA PMID:21886836 | involved in, IEA; IBA
- OFP6: acts upstream of or within, IDA PMID:21886836 | involved in, IEA; IBA
- OFP7: acts upstream of or within, IDA PMID:21886836 | involved in, IEA; IBA
- OFP8: acts upstream of or within, IDA PMID:21886836 | involved in, IEA; IBA
- OTLD1: acts upstream of or within, IEP PMID:21690391 | involved in, IDA PMID:21690391; IMP PMID:27999174; IMP PMID:28703681
- PAR1: acts upstream of or within, IMP PMID:21205034
- PC-MYB1: involved in, IMP PMID:26069325
- PHYB: involved in, IDA PMID:27789797
- PKL: acts upstream of or within, IMP PMID:10570159
- PRL1: acts upstream of or within, IMP PMID:10220464; IMP PMID:9765207
- PRR5: acts upstream of or within, IDA PMID:20233950
- PRR7: acts upstream of or within, IDA PMID:20233950
- PRR9: acts upstream of or within, IDA PMID:20233950
- RAP2.10: acts upstream of or within, IDA PMID:32296455
- RAV1: acts upstream of or within, IDA PMID:19324928 | involved in, IBA
- RAV2: acts upstream of or within, IDA PMID:19324928 | involved in, IBA
- RING1A (RING 1A): involved in, IGI with RING1B PMID:19097900; IBA
- RING1B: involved in, IGI with RING1A PMID:19097900; IBA
- RLT2: involved in, IMP PMID:22694359
- ROXY1: acts upstream of or within, IEP PMID:18036205 | involved in, IBA
- ROXY2: acts upstream of or within, IEP PMID:18036205 | involved in, IBA
- RPL (POX (plant homeobox) family protein): acts upstream of or within, IMP PMID:15155890
- SAL1: acts upstream of or within, IEP PMID:10097388
- SIR: involved in, ISS
- SNI1: acts upstream of or within, IDA PMID:16766691 | involved in, IMP PMID:17360504; IMP PMID:17369431; IMP PMID:20935179; IEA; 1 more
- SNL1: involved in, IDA PMID:19962994
- SNL3: acts upstream of or within, IDA PMID:15994908; IEP PMID:15994908
- SOB3: involved in, IDA PMID:41779129
- SRFR1: acts upstream of or within, TAS PMID:18774967 | involved in, IEA
- STZ: acts upstream of or within, IDA PMID:15333755
- SUP: acts upstream of or within, IMP PMID:11943180
- SVP: acts upstream of or within, IDA PMID:17322399
- TCL2: acts upstream of or within, IMP PMID:22168948
- TFL2: involved in, IDA PMID:27495811; IBA
- TPL: acts upstream of or within, IDA PMID:18258861 | involved in, IEA
- WRKY27: acts upstream of or within, IMP PMID:18702671
- WRKY40: involved in, IMP PMID:23509177
- WRKY42: acts upstream of or within, IMP PMID:19934380 | involved in, IBA
- WRKY6: acts upstream of or within, IMP PMID:19934380 | involved in, IBA
- WRKY70: acts upstream of or within, IMP PMID:16623907
- YY1: acts upstream of or within, IDA PMID:26961720
- ZF1: acts upstream of or within, IDA PMID:15333755
- ZF2: acts upstream of or within, IDA PMID:15333755
- ZF3: acts upstream of or within, IDA PMID:15333755
- ZFP2: acts upstream of or within, IMP PMID:39999844

Genes annotated directly: involved in, IEA (64):
AL5, AN, AT1G05380, AT1G06923, AT1G09040, AT1G10250, AT1G13940, AT1G19330, AT1G22250, AT1G22730, AT1G23810, AT1G24200, AT1G24210, AT1G24230, AT1G24250, AT1G26620, AT1G27220, AT1G27250, AT1G27260, AT1G27270, AT1G27280, AT1G55050, AT1G68670, AT1G69360, AT1G70030,
AT1G78170, AT2G25120, AT2G46490, AT2G47210, AT3G03570, AT3G22275, AT3G43990, AT3G48390, AT3G58770, AT4G23120, AT4G40050, AT5G15025, AT5G15030, AT5G15040, AT5G35110, AT5G35610, AT5G36670, AT5G58610, AT5G63190, AT5G63900, CPL2, ECIP1, EMB1789, HAT22, HRS1,
HSBP, LBD26, LBD27, LBD37, LBD38, LBD39, LBD40, LBD41, LBD42, LBD7, TPR1, WHY1, WRKY14, WSIP2

Genes annotated directly: involved in, IBA (17):
- AFP1 (ABI five binding protein)
- AFP2 (ABI five binding protein 2)
- AFP3 (ABI five binding protein 3)
- AT1G64620 (Dof-type zinc finger DNA-binding family protein)
- AT3G07255 (nuclear transport factor 2/RNA recognition motif protein)
- AT3G11580 (AP2/B3-like transcriptional factor family protein)
- AT4G19190 (zinc knuckle (CCHC-type) family protein)
- CLF (SET domain-containing protein)
- DAG2 (Dof-type zinc finger DNA-binding family protein)
- EDF3 (ethylene response DNA binding factor 3)
- HSL1
- IAA9 (indole-3-acetic acid inducible 9)
- NIMIN-3 (NIM1-interacting 3)
- SWN (SET domain-containing protein)
- TEM1 (AP2/B3 transcription factor family protein)
- TMAC2 (AFP2 (ABI five-binding protein 2) family protein)
- WRKY31 (WRKY DNA-binding protein 31)

Genes annotated directly: involved in, IEA; IBA (4):
- SAP18 (SIN3 associated polypeptide P18)
- AT2G36026 (Ovate family protein)
- AT4G04025 (transcription repressor)
- OFP9 (transcription repressor)

Complexes and other annotated entities (1):
- TGA2 complex: involved in, IMP PMID:17369431

Further genes annotated to more specific terms (58):
- AT1G24220 (paired amphipathic helix repeat-containing protein)
- AT1G27240 (Paired amphipathic helix (PAH2) superfamily protein)
- AT1G43770 (RING/FYVE/PHD zinc finger superfamily protein)
- AT2G03500 (Homeodomain-like superfamily protein)
- AT2G19385 (zinc ion binding protein)
- AT2G25420 (transducin family protein / WD-40 repeat family protein)
- AT2G33620 (AT hook motif DNA-binding family protein)
- AT2G40630 (Uncharacterized conserved protein (UCP030365))
- AT2G47870 (Thioredoxin superfamily protein)
- AT3G02890 (RING/FYVE/PHD zinc finger superfamily protein)
- AT3G21460 (Glutaredoxin family protein)
- AT3G24093 (Paired amphipathic helix (PAH2) superfamily protein)
- AT3G24260 (paired amphipathic helix Sin3-like protein)
- AT3G27250 (uncharacterized protein)
- AT3G28870 (paired amphipathic helix SIN3-like protein)
- AT3G48510 (AtIII18x5-like protein)
- AT3G52250 (Duplicated homeodomain-like superfamily protein)
- AT3G62930 (Thioredoxin superfamily protein)
- AT3G62950 (Thioredoxin superfamily protein)
- AT4G03090 (sequence-specific DNA binding transcription factor ATNDX)
- AT4G11560 (bromo-adjacent homology (BAH) domain-containing protein)
- AT4G15690 (Thioredoxin superfamily protein)
- AT4G17850 (uncharacterized protein)
- AT4G32820 (Tetratricopeptide repeat (TPR)-like superfamily protein)
- AT5G04395 (NAC transcription factor-like protein)
- AT5G05800 (Myb/SANT-like DNA-binding domain protein)
- AT5G08005 (flavonoid protein)
- AT5G13240 (transcription regulator)
- AT5G16680 (RING/FYVE/PHD zinc finger superfamily protein)
- AT5G18600 (Thioredoxin superfamily protein)
- AT5G40790 (uncharacterized protein)
- AT5G40800 (uncharacterized protein)
- AT5G50360 (von willebrand factor A domain protein)
- AT5G61090 (Polynucleotidyl transferase, ribonuclease H-like superfamily protein)
- AT5G61100 (uncharacterized protein)
- AT5G61110 (zinc ion binding protein)
- AT5G61120 (zinc ion-binding protein)
- ELF3 (hydroxyproline-rich glycoprotein family protein)
- ELF4 (EARLY FLOWERING-like protein (DUF1313))
- FIE (Transducin/WD40 repeat-like superfamily protein)
- GR-RBP2 (glycine-rich RNA-binding protein 2)
- GRH1 (GRR1-like protein 1)
- GRX480 (Thioredoxin superfamily protein)
- GRXS13 (Glutaredoxin family protein)
- HOS15 (WD-40 repeat family protein)
- MSI1 (Transducin/WD40 repeat-like superfamily protein)
- PCL1 (Homeodomain-like superfamily protein)
- RBR1 (retinoblastoma-related 1)
- SEU (SEUSS transcriptional co-regulator)
- SLK1 (SEUSS-like 1)
- SLK2 (SEUSS-like 2)
- SLK3 (SEUSS-like 3)
- SNL2 (SIN3-like 2)
- SNL4 (SIN3-like 4)
- SNL5 (SIN3-like 5)
- SNL6 (paired amphipathic helix Sin3-like protein)
- SRT1 (sirtuin 1)
- WRKY75 (WRKY DNA-binding protein 75)
